Organism: Salmonella enterica Typhimurium LT2
Source: iModulonDB, dataset core
Method: independent component analysis of an RNA expression compendium
Expression variance explained: 0.21%

Member genes:
- STM0458: putative cysteine synthase/cystathionine beta-synthase [Amino acid transport and metabolism]
- sprB (STM2866): transcriptional regulator [Transcription]
- dsdC (STM3800): LysR family transcriptional activator [Transcription]
- dsdX (STM3801): putative Gnt family transport protein [Amino acid transport and metabolism]
- dsdA (STM3802): D-serine deaminase [Amino acid transport and metabolism]
- yjiY (STM4532): putative carbon starvation protein [Signal transduction mechanisms]

iModulon: dsdC iModulon
Regulator: dsdC
Category: Uncharacterized
Overlap with the known regulon: precision 100%, recall 50%
